HP_APLASIA_HYPOPLASIA_OF_THE_TARSAL_BONES
Homo sapiens, MSigDB 2026.2.Hs, Human Phenotype Ontology

Aplasia/Hypoplasia of the tarsal bones. Absence or underdevelopment of the tarsal bones. [https://orcid.org/0000-0002-0736-9199]

Exact source: HP:0008363

Members (5):
HDAC6, WNT7A, EIF4A3, LMBR1, LBR
